GABRA5 (Homo sapiens): relations recorded in curated interaction databases

GABRA5 interacts with GABRA3 (IntAct/BioGRID) [PMID 28514442, 33961781].
GABRA5 is in a complex with GABRB3 (IntAct) [PMID 14681455, 18790874]; GABRG2 (IntAct) [PMID 14681455, 18790874].